Organism: Homo sapiens
Source: Enrichr library PheWeb 2019
Set type: genes mapped to variants associated with a trait
Resource: http://pheweb.sph.umich.edu/

Genes (17):
- ADGRL2 (adhesion G protein-coupled receptor L2)
- ANKS1A (ankyrin repeat and sterile alpha motif domain containing 1A)
- CCKBR (cholecystokinin B receptor)
- CHST11 (carbohydrate sulfotransferase 11)
- DACT1 (dishevelled binding antagonist of beta catenin 1)
- DPPA4 (developmental pluripotency associated 4)
- FHIT (fragile histidine triad diadenosine triphosphatase)
- FOXN2 (forkhead box N2)
- GPRIN3 (GPRIN family member 3)
- GRB14 (growth factor receptor bound protein 14)
- ITIH3 (inter-alpha-trypsin inhibitor heavy chain 3)
- KDM4C (lysine demethylase 4C)
- MGLL (monoglyceride lipase)
- PPARGC1A (PPARG coactivator 1 alpha)
- SHANK2 (SH3 and multiple ankyrin repeat domains 2)
- SMC6 (structural maintenance of chromosomes 6)
- USP36 (ubiquitin specific peptidase 36)

Gene list: Diverticulum of esophagus, acquired
